# bile duct cancer

Organism: Rattus norvegicus
Source: Rat Genome Database disease ontology annotations
Further genes annotated only to more specific terms: 2341
Evidence codes: ISO sequence orthology

A biliary tract cancer that is located in the bile duct.

Genes annotated directly (8):
- Apob (apolipoprotein B): susceptibility, ISO PMID:18296645
- Apoe (apolipoprotein E): susceptibility, ISO PMID:18296645
- Atm (ATM serine/threonine kinase): ISO from ClinVar PMID:11849780
- Mir31 (microRNA 31): exacerbates, ISO PMID:29860474
- Msh2 (mutS homolog 2): ISO from ClinVar PMID:25741868
- Palb2 (partner and localizer of BRCA2): ISO from ClinVar PMID:25741868
- Pkd1 (polycystin 1, transient receptor potential channel interacting): ISO from ClinVar PMID:12007219
- Tjp1 (tight junction protein 1): ISO PMID:19184677

Identifier: DOID:4606
Synonyms: bile duct cancers; bile duct tumor; Ca extrahepatic bile ducts; cancer of bile duct; cancer of the bile duct; malignant neoplasm of the extrahepatic bile duct
Parent terms: is a biliary tract cancer; is a Bile Duct Neoplasms
Child terms with annotated genes: bile duct carcinoma (2344)
